GO term: calcium-independent cell-matrix adhesion
Species: Sus scrofa
Database: Gene Ontology annotations
Description: The binding of a cell to the extracellular matrix via adhesion molecules that do not require the presence of calcium for the interaction.
Identifier: GO:0007161
Parent terms: is a cell-matrix adhesion
Aspect: biological process
Evidence codes: IBA biological aspect of ancestor

Genes annotated directly (1):
- VWA2 (von Willebrand factor A domain containing 2): involved in, IBA
